# Coats disease

Organism: Rattus norvegicus
Source: Rat Genome Database disease ontology annotations
Evidence codes: ISO sequence orthology

Genes annotated directly (4):
- Rcbtb1 (RCC1 and BTB domain containing protein 1): ISO from ClinVar PMID:16199547
- Rho (rhodopsin): ISO from ClinVar PMID:10967073
- Ctnna1 (catenin alpha 1): ISO from ClinVar PMID:25741868
- Bap1 (BRCA1 associated deubiquitinase 1): ISO from ClinVar PMID:25741868

Further genes annotated to more specific terms (3):
- Ctc1 (CST telomere replication complex component 1)
- Pot1 (protection of telomeres 1)
- Stn1 (STN1 subunit of CST complex)

Identifier: DOID:7765
Synonyms: Coats' disease; Coats' syndrome; exudative retinopathy
Parent terms: is a retinal telangiectasia
Child terms with annotated genes: Cerebroretinal Microangiopathy with Calcifications and Cysts (3)
